# translation elongation factor binding

Organism: Drosophila melanogaster
Source: Gene Ontology annotations
Aspect: molecular function
Evidence codes: IBA biological aspect of ancestor; IPI physical interaction

Binding to a translation elongation factor, any polypeptide factor involved in the peptide elongation in ribosome-mediated translation.

Genes annotated directly (2):
- GAPsec (GTPase activating protein, SECIS-dependent read-through): enables, IPI with eEFSec PMID:18772345
- Zpr1 (Zpr1): enables, IBA

Identifier: GO:0061770
Parent terms: is a protein binding
